Organism: Homo sapiens
Source: Harmonizome dataset GeneSigDB Published Gene Signatures
Set type: PubMedID
Association: gene-PubMedID associations by PubMedID of publication reporting gene signature
Measurement: association by data aggregation

Genes (27):
BNIP3, BUB1, BUB3, CCL20, CDKN2C, CENPA, CENPF, CKS2, CXCR6, DTYMK, EXO1, FAIM, GAS2, GNG10, HMMR, KIF11, KIF23, MCM2, MKI67, MOAP1, RAD23B, SERPINA9, TAF12, TCL1A, TOP2A,
TOPBP1, UBE2C

Set: 20081812-Table4
Study: PMID:20081812
Link: http://genesigdb.org/genesigdb/signaturedetail.jsp?signatureId=20081812-Table4
